Hemangioma
Homo sapiens, miEAA, HMDD precursor

microRNAs (4):
hsa-mir-126, hsa-mir-382, hsa-mir-424, hsa-mir-939
